22RV1-prostate
Homo sapiens, Enrichr library Achilles fitness

Set type: genes whose shRNA knockdown changes the fitness of a cancer cell line more than in other lines
Resource: http://www.broadinstitute.org/achilles

Fitness increased (30):
ADNP, AKNA, ALDH1B1, AMD1, ATP6V0C, BATF, BCL2L1, CRELD1, JMJD7-PLA2G4B, KAT7, KCNA6, MAPRE2, NRDC, NUP54, NUP58, PI4KAP1, PLA2G4B, POLE, PRDM2, RBM8A, RIPK1, RPA3, SERPINA12, SLC25A12, SLC30A8,
SRP9, THOC6, TRHR, UBA1, USP30

Fitness decreased (113):
SNX2 NECTIN4 RNF19B CELF2 CPA6 KIF16B IKZF2 PSIP1 FREM1 NCBP2 MAPT SUZ12 GPS1 SRI IMPG2 BMPR2 C6orf118 HSDL2 OR13A1 MYNN STARD8 GRB10 ZNF20 NUMB SULT4A1
DLST TCF20 PRRG4 APOA5 CYP2R1 SLCO1B1 FOXA1 SKA2 GPR107 ADSL TXN AXL PYROXD1 PFAS SLC37A1 COG3 KRTAP23-1 DEGS2 KCNK4 PCDH17 PIK3CA PLXNC1 ATCAY SLC10A5 BBS1
OR1N2 MYL12B SEMA5A ADGRE2 UBE3B MAP3K8 UBQLN4 TBX3 CHRNB2 GIT2 PSME1 SAFB ADGRE1 LSM1 LGR6 PPP4R1 TRAIP SLC33A1 RGL4 AMELX SIRPA PGM3 GPR143 UGT2B15 EBNA1BP2
PCDHGA10 AIRE PRKAR1A RP1 GAP43 SPTAN1 MED1 KDM3B CHFR PRSS48 TAF4 ARHGAP15 LCN15 PRKDC ATP5MC3 ZNF625-ZNF20 INSM2 ULBP3 RNF13 CLN8 PSAP S100A4 PTGFR IRF2BPL GSTP1
PCDH15 UGT1A1 DCTN1 TMEM9 PSMC4 RBBP6 MTREX QDPR ARID1B EIF2B1 RAB9A ZMYND11 DHPS
